keratinocyte
Homo sapiens, TISSUES (Jensen lab), knowledge channel; confidence from 1 to 5

Skin cell, of the keratinized layer of epidermis: its characteristic intermediate filament protein is cytokeratin. A cell of the stratum spinosum of the epidermis.

Identifier: BTO:0000667
Parent terms: is a epidermal cell; part of stratum spinosum
Aspect: BrendaTissueOBO

Genes annotated directly: confidence 4, UniProtKB-RC (136):
- AMPD3 (adenosine monophosphate deaminase 3)
- APOBEC3A (apolipoprotein B mRNA editing enzyme catalytic subunit 3A)
- APOBEC3B (apolipoprotein B mRNA editing enzyme catalytic subunit 3B)
- ATIC (5-aminoimidazole-4-carboxamide ribonucleotide formyltransferase/IMP cyclohydrolase)
- ATP2C1 (ATPase secretory pathway Ca2+ transporting 1)
- BNC1 (basonuclin zinc finger protein 1)
- CALR (calreticulin)
- CALU (calumenin)
- CANX (calnexin)
- CARMIL2 (capping protein regulator and myosin 1 linker 2)
- CASP14 (caspase 14)
- CCNE2 (cyclin E2)
- CD44 (CD44 molecule (IN blood group))
- CELA1 (chymotrypsin like elastase 1)
- CHRM5 (cholinergic receptor muscarinic 5)
- CHRNA3 (cholinergic receptor nicotinic alpha 3 subunit)
- CHRNA7 (cholinergic receptor nicotinic alpha 7 subunit)
- CNFN (cornifelin)
- COL7A1 (collagen type VII alpha 1 chain)
- CORO1A (coronin 1A)
- CSTA (cystatin A)
- CXCL10 (C-X-C motif chemokine ligand 10)
- CXCL11 (C-X-C motif chemokine ligand 11)
- CXCL9 (C-X-C motif chemokine ligand 9)
- DDX11 (DEAD/H-box helicase 11)
- DDX56 (DEAD-box helicase 56)
- DEFB103A (defensin beta 103A)
- DEFB103B (defensin beta 103B)
- DHRS9 (dehydrogenase/reductase 9)
- DSC2 (desmocollin 2)
- DSC3 (desmocollin 3)
- DSG1 (desmoglein 1)
- DST (dystonin)
- EEF1B2 (eukaryotic translation elongation factor 1 beta 2)
- EIF3A (eukaryotic translation initiation factor 3 subunit A)
- ENTPD2 (ectonucleoside triphosphate diphosphohydrolase 2)
- ENTPD3 (ectonucleoside triphosphate diphosphohydrolase 3)
- ENTPD6 (ectonucleoside triphosphate diphosphohydrolase 6)
- EPN3 (epsin 3)
- EVPL (envoplakin)
- FABP5 (fatty acid binding protein 5)
- FGFR3 (fibroblast growth factor receptor 3)
- FLG2 (filaggrin 2)
- FLNB (filamin B)
- FLOT2 (flotillin 2)
- FOXE1 (forkhead box E1)
- FZD3 (frizzled class receptor 3)
- GADD45GIP1 (GADD45G interacting protein 1)
- GDI1 (GDP dissociation inhibitor 1)
- HNRNPH1 (heterogeneous nuclear ribonucleoprotein H1)
- HNRNPH3 (heterogeneous nuclear ribonucleoprotein H3)
- HNRNPL (heterogeneous nuclear ribonucleoprotein L)
- IL36G (interleukin 36 gamma)
- ISL1 (ISL LIM homeobox 1)
- ITGA6 (integrin subunit alpha 6)
- ITGB3 (integrin subunit beta 3)
- ITGB6 (integrin subunit beta 6)
- IVL (involucrin)
- KLK7 (kallikrein related peptidase 7)
- KRT10 (keratin 10)
- KRT16 (keratin 16)
- KRT19 (keratin 19)
- KRT6B (keratin 6B)
- KRT7 (keratin 7)
- KRTCAP2 (keratinocyte associated protein 2)
- KRTCAP3 (keratinocyte associated protein 3)
- LAMA3 (laminin subunit alpha 3)
- LAMC2 (laminin subunit gamma 2)
- LIPK (lipase family member K)
- LIPM (lipase family member M)
- LIPN (lipase family member N)
- LTAP1 (lipid transport auxiliary protein 1)
- MELK (maternal embryonic leucine zipper kinase)
- MST1R (macrophage stimulating 1 receptor)
- NACC1 (nucleus accumbens associated 1)
- NBL1 (NBL1, DAN family BMP antagonist)
- NRBF2 (nuclear receptor binding factor 2)
- PADI3 (peptidyl arginine deiminase 3)
- PDIA3 (protein disulfide isomerase family A member 3)
- PERP (p53 apoptosis effector related to PMP22)
- PI3 (peptidase inhibitor 3)
- PLAAT4 (phospholipase A and acyltransferase 4)
- PNN (pinin, desmosome associated protein)
- PPHLN1 (periphilin 1)
- PPL (periplakin)
- PRDX2 (peroxiredoxin 2)
- PSMA5 (proteasome 20S subunit alpha 5)
- PSMB2 (proteasome 20S subunit beta 2)
- PSMB3 (proteasome 20S subunit beta 3)
- PSMB4 (proteasome 20S subunit beta 4)
- PSME1 (proteasome activator subunit 1)
- PTBP1 (polypyrimidine tract binding protein 1)
- RAB11FIP5 (RAB11 family interacting protein 5)
- RBBP4 (RB binding protein 4, chromatin remodeling factor)
- RDH16 (retinol dehydrogenase 16)
- RHEB (Ras homolog, mTORC1 binding)
- RNASE7 (ribonuclease A family member 7)
- RO60 (Ro60, Y RNA binding protein)
- S100A10 (S100 calcium binding protein A10)
- S100A11 (S100 calcium binding protein A11)
- S100A16 (S100 calcium binding protein A16)
- S100A2 (S100 calcium binding protein A2)
- S100A7 (S100 calcium binding protein A7)
- S100A8 (S100 calcium binding protein A8)
- S100A9 (S100 calcium binding protein A9)
- SDR16C5 (short chain dehydrogenase/reductase family 16C member 5)
- SERPINB1 (serpin family B member 1)
- SFN (stratifin)
- SPINK5 (serine peptidase inhibitor Kazal type 5)
- SPRR1A (small proline rich protein 1A)
- SPRR1B (small proline rich protein 1B)
- SPRR2D (small proline rich protein 2D)
- SPRR2E (small proline rich protein 2E)
- SPRR3 (small proline rich protein 3)
- SRI (sorcin)
- STIP1 (stress induced phosphoprotein 1)
- SYPL1 (synaptophysin like 1)
- TFDP2 (transcription factor Dp-2)
- TGM1 (transglutaminase 1)
- TP63 (tumor protein p63)
- TPM3 (tropomyosin 3)
- TPM4 (tropomyosin 4)
- TPT1 (tumor protein, translationally-controlled 1)
- TUBA1B (tubulin alpha 1b)
- TUBA1C (tubulin alpha 1c)
- TWF2 (twinfilin actin binding protein 2)
- UBAP2L (ubiquitin associated protein 2 like)
- UBE2Q1 (ubiquitin conjugating enzyme E2 Q1)
- UBE3A (ubiquitin protein ligase E3A)
- VAV3 (vav guanine nucleotide exchange factor 3)
- VPS4A (vacuolar protein sorting 4 homolog A)
- WARS1 (tryptophanyl-tRNA synthetase 1)
- YWHAB (tyrosine 3-monooxygenase/tryptophan 5-monooxygenase activation protein beta)
- YWHAH (tyrosine 3-monooxygenase/tryptophan 5-monooxygenase activation protein eta)
- YWHAQ (tyrosine 3-monooxygenase/tryptophan 5-monooxygenase activation protein theta)
- ZNF622 (zinc finger protein 622)
